Organism: Nakaseomyces glabratus CBS 138
Source: Gene Ontology annotations
Aspect: biological process
Evidence codes: IMP mutant phenotype

Genes annotated directly (1):
- ERG1 (squalene monooxygenase): acts upstream of or within, IMP PMID:15215098

Further genes annotated to more specific terms (9):
DAP1, ERG11, ERG13, ERG3, ERG6, ERG9, HMG1, ROX1, UPC2A

GO term: ergosterol metabolic process
The chemical reactions and pathways involving ergosterol, (22E)-ergosta-5,7,22-trien-3-beta-ol, a sterol found in ergot, yeast and moulds. It is the most important of the D provitamins and is converted to vitamin D2 on irradiation with UV light.
Identifier: GO:0008204
Synonyms: ergosterol metabolism
Parent terms: is a sterol metabolic process; is a secondary alcohol metabolic process
Child terms with annotated genes: ergosterol biosynthetic process (9)
